16357179-Table1
Homo sapiens, Harmonizome dataset GeneSigDB Published Gene Signatures

Study: PMID:16357179
Link: http://genesigdb.org/genesigdb/signaturedetail.jsp?signatureId=16357179-Table1
Set type: PubMedID
Association: gene-PubMedID associations by PubMedID of publication reporting gene signature
Measurement: association by data aggregation

Genes (21):
- PRKACB (protein kinase cAMP-activated catalytic subunit beta)
- HBEGF (heparin binding EGF like growth factor)
- MT1X (metallothionein 1X)
- SLC39A10 (solute carrier family 39 member 10)
- PIK3IP1 (phosphoinositide-3-kinase interacting protein 1)
- DDIT4 (DNA damage inducible transcript 4)
- SAMTOR (S-adenosylmethionine sensor upstream of mTORC1)
- MT1F (metallothionein 1F)
- GPR146 (G protein-coupled receptor 146)
- KDM3A (lysine demethylase 3A)
- ZNF200 (zinc finger protein 200)
- SLC30A1 (solute carrier family 30 member 1)
- SLC38A2 (solute carrier family 38 member 2)
- EGLN1 (egl-9 family hypoxia inducible factor 1)
- GTF3C2 (general transcription factor IIIC subunit 2)
- ZNF302 (zinc finger protein 302)
- PFKFB3 (6-phosphofructo-2-kinase/fructose-2,6-biphosphatase 3)
- HSPA1B (heat shock protein family A (Hsp70) member 1B)
- ARHGAP17 (Rho GTPase activating protein 17)
- RCBTB2 (RCC1 and BTB domain containing protein 2)
- MT2A (metallothionein 2A)
